Organism: Candida tropicalis MYA-3404
Source: Gene Ontology annotations
Aspect: molecular function
Evidence codes: IEA electronic annotation

Genes annotated directly (1):
- HXK1 (hexokinase 1): enables, IEA

GO term: mannokinase activity
Catalysis of the reaction: ATP + D-mannose = ADP + D-mannose 6-phosphate.
Identifier: GO:0019158
Parent terms: is a hexokinase activity
